Organism: Gallus gallus
Source: Gene Ontology annotations
Aspect: molecular function
Evidence codes: IBA biological aspect of ancestor; IEA electronic annotation

Genes annotated directly (2):
- COMT (catechol-O-methyltransferase): enables, IEA; IBA
- LRTOMT: enables, IEA; IBA

GO term: catechol O-methyltransferase activity
Catalysis of the reaction: a catechol + S-adenosyl-L-methionine = a guaiacol + H+ + S-adenosyl-L-homocysteine. Acts on catechols and on catecholamines such as adrenaline or noradrenaline.
Identifier: GO:0016206
Parent terms: is a O-methyltransferase activity; is a S-adenosylmethionine-dependent methyltransferase activity
